Organism: Mus musculus
Source: Gene Ontology annotations
Aspect: biological process
Evidence codes: IBA biological aspect of ancestor

Genes annotated directly (1):
- Lig1 (ligase I, DNA, ATP-dependent): involved in, IBA

GO term: Okazaki fragment processing involved in mitotic DNA replication
Any DNA replication, Okazaki fragment processing that is involved in mitotic cell cycle DNA replication.
Identifier: GO:1903461
Synonyms: DNA replication, Okazaki fragment processing involved in DNA replication involved in S phase involved in mitotic cell cycle; DNA replication, Okazaki fragment processing involved in DNA replication involved in S-phase involved in mitotic cell cycle; DNA replication, Okazaki fragment processing involved in mitotic nuclear cell cycle DNA replication
Parent terms: is a DNA replication, Okazaki fragment processing; is a mitotic cell cycle process; part of mitotic DNA replication
